Signature: Prostate_Bjorkman08_209genes
Species: Homo sapiens
Database: GeneSigDB
Description: Supplementary Table 2. Genes suppressed >2-fold (FDR set to 0) by 72h androgen deprivation in VCaP prostate cancer cell line.
Tissue: Prostate
Study organism: Human
Platform: Illumina HumanWG 6 V1
Source paper: PMID 18798265, tableS21

Genes (138):
ACTR2, ADAM9, ADD3, ADRB2, ALDOA, AMACR, ANKRD9, ANP32A, AP1S1, ARHGDIB, ASRGL1, ATP1A1, ATP1B3, ATP2A2, BAD, BRD4, BTG3, CCNA2, CCNB1, CD151, CDC14B, CDC20, CDC25C, CDC42, CDCA8,
CDKN3, CENPA, CFL1, CIT, CRK, CSRP1, CST2, CYP4F8, DBP, DIABLO, DIRAS2, DPP3, DUSP4, DYNC2I2, E2F2, EFNA1, EIF4EBP1, EIF5A, ELOVL2, ELOVL6, ERG, ERH, FASN, FIGNL1, FKBP1A,
FOXM1, GATD3, GDF15, GHRHR, GSR, GULP1, H1-2, H2AC20, H2AC6, H2AC8, H2AX, H2BC11, H2BC12, H2BC12L, H2BC6, H2BC8, H2BC9, H3C10, H3C3, H3C4, H4C8, HLA-DMB, HM13, HMMR, ILF3,
IPO7, ITGB1, KCNS3, KIF23, KIF5B, KIFC1, KLK3, KPNA2, LAMA3, LGALS8, LIMD1, LYPLA1, MARK2, MMD, MORF4, MYH13, NEDD1, NUSAP1, OLFM1, P4HA1, PABPN1, PCLAF, PCNA, PICALM, PKM,
PLA1A, POLA2, PRKACB, PSEN1, PSMC4, PTTG1, PTTG2, RPL8, RPLP0, RRM2, SCAMP3, SHMT1, SIPA1L1, SLC12A7, SLC25A10, SLC39A6, SLPI, SNX5, SPAG5, TK1, TMPO, TMPRSS2, TOP1, TPM3, TPX2,
TUBB, TUBG1, TXNIP, UBA2, UBC, UBE2C, UBE2E1, UBE2G1, XPOT, YAP1, YBX3, YWHAZ, ZBTB10
